Organism: Homo sapiens
Source: Blood transcription modules (Li and others, 2014)

Genes (11):
CD2, CD48, FCER1G, FYN, INPP5D, ITGA4, ITGAL, LCK, PTPN6, SELPLG, SIRPG

Module: leukocyte activation and migration (M45)
